secretory granule membrane
Danio rerio, Gene Ontology annotations

The lipid bilayer surrounding a secretory granule.

Identifier: GO:0030667
Parent terms: is a cytoplasmic vesicle membrane; is a bounding membrane of organelle; part of secretory granule
Child terms with annotated genes: acrosomal membrane (4); chromaffin granule membrane (9); zymogen granule membrane (3)
Aspect: cellular component
Evidence codes: IBA biological aspect of ancestor; IEA electronic annotation; ISS sequence or structural similarity

Genes annotated directly (2):
- slc30a5 (solute carrier family 30 member 5): located in, ISS
- sycn.1 (syncollin, tandem duplicate 1): located in, IEA

Genes annotated directly: is active in, IBA (4):
- itpr2 (inositol 1,4,5-trisphosphate receptor, type 2)
- moxd1 (monooxygenase, DBH-like 1)
- moxd1l (monooxygenase, DBH-like 1, like)
- scg3 (secretogranin III)

Further genes annotated to more specific terms (15):
- slc30a2 (solute carrier family 30 member 2)
- slc17a9a (solute carrier family 17 member 9a)
- syt8 (synaptotagmin VIII)
- izumo1 (izumo sperm-egg fusion 1)
- syt1a (synaptotagmin Ia)
- cyb561 (cytochrome b561)
- syt2b (synaptotagmin IIb)
- syt2a (synaptotagmin IIa)
- anxa4 (annexin A4)
- slmapb (sarcolemma associated protein b)
- dnajc5ab (DnaJ heat shock protein family (Hsp40) member C5ab)
- syt5a (synaptotagmin Va)
- spaca6 (sperm acrosome associated 6)
- ccdc136b (coiled-coil domain containing 136b)
- syt5b (synaptotagmin Vb)
